TG(20:3n6/22:1(13Z)/22:6(4Z,7Z,10Z,13Z,16Z,19Z))
Homo sapiens, Harmonizome dataset HMDB Metabolites of Enzymes

Link: http://www.hmdb.ca/metabolites/HMDB53819
Set type: metabolite
Association: protein-metabolite associations by manual literature curation
Measurement: association by literature curation

Genes (34):
- PNLIPRP2 (pancreatic lipase related protein 2 (gene/pseudogene))
- APOA4 (apolipoprotein A4)
- CPT2 (carnitine palmitoyltransferase 2)
- CEL (carboxyl ester lipase)
- MGLL (monoglyceride lipase)
- APOC3 (apolipoprotein C3)
- LPL (lipoprotein lipase)
- DGAT1 (diacylglycerol O-acyltransferase 1)
- APOA1 (apolipoprotein A1)
- LIPE (lipase E, hormone sensitive type)
- MOGAT3 (monoacylglycerol O-acyltransferase 3)
- MOGAT2 (monoacylglycerol O-acyltransferase 2)
- APOA5 (apolipoprotein A5)
- LIPG (lipase G, endothelial type)
- PNPLA4 (patatin like domain 4, phospholipase and triacylglycerol lipase)
- CPT1B (carnitine palmitoyltransferase 1B)
- P4HB (prolyl 4-hydroxylase subunit beta)
- CES1 (carboxylesterase 1)
- LIPA (lipase A, lysosomal acid type)
- MTTP (microsomal triglyceride transfer protein)
- CPT1A (carnitine palmitoyltransferase 1A)
- PNPLA3 (patatin like domain 3, 1-acylglycerol-3-phosphate O-acyltransferase)
- CETP (cholesteryl ester transfer protein)
- APOE (apolipoprotein E)
- APOB (apolipoprotein B)
- LIPC (lipase C, hepatic type)
- SLC27A1 (solute carrier family 27 member 1)
- DGAT2 (diacylglycerol O-acyltransferase 2)
- PLB1 (phospholipase B1)
- PNLIPRP1 (pancreatic lipase related protein 1)
- MOGAT1 (monoacylglycerol O-acyltransferase 1)
- CD36 (CD36 molecule (CD36 blood group))
- LIPF (lipase F, gastric type)
- PNLIP (pancreatic lipase)
